# IGHM human tf ARCHS4 coexpression

Organism: Homo sapiens
Source: Enrichr library ARCHS4 TFs Coexp
Set type: genes whose expression correlates most with the named gene across public RNA-seq samples
Resource: http://amp.pharm.mssm.edu/archs4

Genes (299):
ABCA7, AC136616.2, ACAP1, AKAP17A, AKNA, ALOX5, ANXA11, ANXA6, APBB1IP, ARHGAP17, ARHGAP25, ARHGAP27, ARHGAP30, ARHGAP4, ARHGAP45, ARHGAP9, ARHGEF1, ARHGEF18, ATP13A1, ATP2A3, BANK1, BCL2, BLK, BLNK, BMF,
BTK, BTLA, BTN3A3, CARD11, CARMIL2, CCDC69, CCDC88B, CD180, CD19, CD22, CD37, CD48, CD53, CD72, CD74, CD79A, CD79B, CH17-60O17.5, CIITA, CLASRP, CLEC17A, CLECL1, CORO1A, CPNE5, CR2,
CSK, CTB-133G6.1, CTD-2207O23.3, CXCR5, CYB561A3, CYBA, CYBC1, CYTH1, DBNL, DEF6, DENND1C, DENND4B, DOCK2, DOK3, DTX1, DUSP22, ETS1, FAM53B, FCER2, FCGR2B, FCHSD2, FCMR, FCRL1, FCRL2, FCRL3,
FCRL5, FCRLA, FGD2, FGD3, FMNL1, FNBP1, GGA2, GMIP, GPSM3, GRAP, GRAPL, GRB2, GRK2, GRK6, GSDMD, H2AC13, H2AC16, H3C12, H3P4, HCLS1, HDAC10, HLA-A, HLA-B, HLA-DMA, HLA-DMB,
HLA-DOA, HLA-DOB, HLA-DPA1, HLA-DPB1, HLA-DQB1, HLA-DRB1, HLA-DRB3, HLA-E, HVCN1, ICAM3, IGHA1, IGHA2, IGHG1, IGHG3, IGHGP, IGHJ3P, IGHV1-2, IGHV1-46, IGHV3-13, IGHV3-15, IGHV3-21, IGHV3-23, IGHV3-33, IGHV3-48, IGHV3-49,
IGHV3-53, IGHV3-66, IGHV3-7, IGHV3-73, IGHV3-74, IGHV4-28, IGHV4-34, IGHV4-39, IGHV4-59, IGHV4-61, IGHV5-51, IGKC, IGKV1-16, IGKV1-17, IGKV1-39, IGKV1-5, IGKV1-6, IGKV1D-39, IGKV2-24, IGKV2-30, IGKV2D-30, IGKV3-11, IGKV3-20, IGKV3-7, IGKV3D-11,
IGKV4-1, IGKV5-2, IGKV6-21, IGLC3, IGLL5, IGLV1-40, IGLV1-44, IGLV1-47, IGLV1-51, IGLV3-21, IGLV3-27, IGLV4-69, IGLV6-57, IGLV7-43, IKZF3, IL16, IL4R, INO80E, INPP5D, IRF3, IRF8, IRF9, ISG20, JADE2, JCHAIN,
KIAA0040, KLF13, KLF2, LAPTM5, LGALS9, LIMD2, LRCH4, LSP1, LY9, LYN, MAP3K14, MAP4K1, MEF2B, MICAL1, MKNK2, MOB3A, MS4A1, MYO1G, MZB1, NAPSB, NCF1, NCF1B, NCF1C, NCKAP1L, NFATC1,
NIBAN3, NLRC5, NOP53, NUP210, P2RX5, P2RY10, P2RY8, PACS1, PARP10, PARVG, PAX5, PGGHG, PIK3AP1, PIK3CD, PITPNM2, PLEKHA2, PNOC, POLD4, PPAN-P2RY11, PPP1R16B, PPP1R9B, PPP6R1, PRKCB, PRKD2, PSD4,
PTK2B, PTPN6, PTPRCAP, RABEP2, RAC2, RALGPS2, RAPGEF1, RASAL3, RASGRP2, RCSD1, RGS14, RIN3, RNASET2, RNPEPL1, RP11-294C11.2, RP11-330H6.5, RP11-490H24.5, RP11-564A8.8, RUBCNL, RUNX3, S1PR4, SASH3, SEL1L3, SEPTIN1, SEPTIN6,
SEPTIN9, SH2B2, SH2D3C, SH3BP1, SIPA1, SMAP2, SNRNP70, SP110, SP140, SPIB, STAP1, STAT6, SUSD3, SYK, SYNGR2, SYTL1, SYVN1, TAP1, TAP2, TAS1R3, TBC1D10C, TBC1D27P, TCF3, TCL1A, TEP1,
TEPSIN, TFEB, TLE5, TLR10, TLR7, TMC6, TMC8, TNFRSF13B, TNFRSF13C, TNFRSF14, TRABD, TRAF3IP3, TXNDC11, TYK2, UBA7, UBALD2, UBTF, UNC93B1, VPREB3, WAS, WDFY4, WIPF1, XXBAC-BPG246D15.9, ZBTB32
